Mycn
Mus musculus, miEAA, TransmiR Transcription factors precursor

microRNAs (31):
- mmu-mir-7227
- mmu-mir-7674
- mmu-mir-12201
- mmu-mir-7243
- mmu-mir-7034
- mmu-mir-760
- mmu-mir-497b
- mmu-mir-1291
- mmu-mir-3083
- mmu-mir-7659
- mmu-mir-1191b
- mmu-mir-7652
- mmu-mir-6911
- mmu-mir-219a-1
- mmu-mir-8116
- mmu-mir-7054
- mmu-mir-1931
- mmu-mir-879
- mmu-mir-30d
- mmu-mir-219c
- mmu-mir-1936
- mmu-mir-5709
- mmu-mir-9-3
- mmu-mir-6976
- mmu-mir-6935
- mmu-mir-6769b
- mmu-mir-124-3
- mmu-mir-6996
- mmu-mir-326
- mmu-mir-3083b
- mmu-mir-1970c
